KIAA2013
Homo sapiens, miEAA, miRTarBase mature

microRNAs (17):
hsa-miR-1302, hsa-miR-148b-3p, hsa-miR-16-5p, hsa-miR-3153, hsa-miR-3174, hsa-miR-3190-3p, hsa-miR-3202, hsa-miR-4298, hsa-miR-4433b-3p, hsa-miR-4533, hsa-miR-4716-3p, hsa-miR-4796-3p, hsa-miR-5681a, hsa-miR-625-5p, hsa-miR-6733-5p, hsa-miR-6739-5p, hsa-miR-6794-5p
